Gene list: E2F1 (mouse)
Species: Mus musculus
Database: Enrichr library TRANSFAC and JASPAR PWMs
Set type: genes with a predicted binding motif of a transcription factor near the promoter
Resource: http://jaspar.genereg.net/html/DOWNLOAD/

Genes (3056):
Septin10, 1110020G09RIK, 1500009L16Rik, 1600014C10Rik, 1700006A11Rik, 1700028K03Rik, 1810014F10RIK, 2210408I21Rik, 2310033P09Rik, 2810408M09RIK, 2900092C05Rik, 3110009E18Rik, 3300002I08Rik, Septin4, 4831426I19RIK, 4921504E06Rik, 4930562C15Rik, 4930590J08Rik, 4933430I17Rik, 5031439G07Rik, Grp, 5730507C01Rik, 6030458C11Rik, Marchf8, Septin8,
9430038I01Rik, 9530068E07Rik, A130010J15Rik, A1bg, A4galt, A830018L16Rik, AA415398, AA986860, Aagab, Aamdc, Aatk, Abca1, Abcb1a, Abcb1b, Abcc4, Abcc9, Abcd1, Abcd4, Abce1, Abcf3, Abhd14a, Abhd15, Abhd17c, Abhd8, Abi2,
Abl1, Abracl, Abtb2, Acadsb, Acan, Acap3, Acat1, Acbd6, Ackr3, Acmsd, Aco2, Acot11, Acot8, Acrbp, Acsm2, Actb, Actl10, Actl6b, Actn2, Actr1a, Actr5, Actrt1, Adam11, Adam29, Adamts10,
Adamts16, Adamts19, Adamts5, Adamts7, Adamtsl4, Adamtsl5, Adarb1, Adck1, Adcy1, Adcy7, Add2, Adgrb3, Adgrd1, Adgrg5, Adgrl4, Adh5, Adpgk, Adra2c, Adtrp, Aebp1, Afmid, Aga, Agbl4, Agbl5, Agfg2,
Ago4, Agpat2, Agpat3, Ahcyl2, Ahnak, AI182371, AI314976, AI428936, AI837181, Aipl1, Aire, Ajap1, AK010878, Ak2, Akap10, Akap11, Akap13, Akip1, Aktip, Alad, Aldh1a7, Aldh3a2, Aldh6a1, Alg5, Alg9,
Alkal2, Alpk1, Mak, Alpk3, Alpl, Amigo1, Amigo2, Amy2b, Amz1, Anapc1, Anapc11, Anapc2, Anapc5, Ank1, Ank2, Ank3, Ankar, Ankhd1, Ankrd13a, Ankrd16, Ankrd24, Ankrd28, Ankrd29, Ankrd33b, Ankrd34a, Ankrd39,
Ankrd44, Ankrd7, Anks1b, Anks4b, Antkmt, Anxa3, Anxa5, Aoah, Aox4, Ap1b1, Ap1m1, Ap1s1, Ap2b1, Ap3m2, Ap4m1, Ap5s1, Ap5z1, Aph1a, Apip, Apln, Apobec3, Apobr, Aprt, Aqp4, Aqp9,
Arfgap1, Arfgef1, Arfgef3, Arhgap12, Arhgap21, Arhgap23, Arhgap45, Arhgap8, Arhgef11, Arhgef2, Arhgef3, Arhgef37, Arhgef40, Arhgef5, Arhgef6, Arid3a, Arl14, Arl16, Arl6, Arl6ip6, Armcx4, Arpp19, Arrb2, Arrdc2, Arsb,
Arsj, Dok1, Asap2, Asb4, Asb7, Asph, Aspscr1, Asrgl1, Ass1, Astl, Astn2, Asxl2, Atad5, Atf3, Atf5, Atf7ip2, Atg9a, Atl3, Atm, Atn1, Atp10a, Atp13a3, Atp1b2, Atp23, Atp2a1,
Atp2b2, Atp5mk, Atp5pf, Atp6v0a1, Atp6v0c, Atp6v1a, Atp6v1g2, Atp6v1h, Atp7b, Atp8b1, Atp8b5, Atxn1l, Atxn2, AU018091, AU022751, AU040320, Avpr1a, Avpr1b, AW554918, AW555464, Axin1, AY358078, Aym1, B3galt5, B3gat2,
B3glct, B3gnt2, B3gnt3, B3gnt7, B4galnt3, B4galnt4, B4galt5, B4galt6, Bace1, Bag1, Bag2, Bahcc1, Baiap2l2, Barx2, Basp1, Bbof1, Bbx, BC003331, BC003965, BC005537, BC005624, BC018242, BC021891, BC030307, BC030867,
BC049730, BC053393, BC056474, BC057022, BC068157, Bcan, Bcl11b, Bcl2l11, Bcl2l12, Bcl7b, Bcl7c, Bcor, Begain, Bend3, Bend5, Bhlhe41, Bicd2, Bkgd, Bloc1s3, Bmp1, Bmpr2, Bora, Bpifa3, Brca2, Brd2,
Brd4, Brd9, Brme1, Brms1l, Brox, Brpf1, Brsk2, Bscl2, Bst2, Bsx, Btbd10, Btc, Btf3l4, Btnl2, Btrc, Bud31, Bysl, C1d, C1qb, C1ql1, C1ql4, C1qtnf5, C1rl, C2cd4c, C3ar1,
C8b, C9orf72, Ca3, Caap1, Cables2, Cabp2, Cabp7, Cacna1a, Cacna1b, Cacna1g, Cacna1s, Cacna2d3, Cacnb3, Cactin, Cacybp, Cadm4, Calca, Calhm2, Calml3, Calr3, Camk2d, Camk2g, Camta1, Camta2, Cand1,
Cant1, Capza1, Capza2, Capza3, Carmil1, Carmil3, Cars1, Casp2, Casp3, Casp9, Catsper2, Cavin1, Cbfa2t2, Cbl, Cbln1, Cbr2, Cbs, Cbx2, Cbx3, Cby2, Cc2d1a, Cc2d1b, Cc2d2a, Ccar2, Ccdc102a,
Ccdc116, Ccdc12, Ccdc120, Ccdc122, Ccdc13, Ccdc134, Ccdc15, Ccdc158, Ccdc159, Ccdc163, Ccdc166, Ccdc171, Ccdc182, Ccdc51, Ccdc77, Ccdc7a, Ccdc7b, Ccdc85b, Ccdc88a, Ccdc88c, Ccdc92, Ccdc93, Ccin, Ccl1, Ccl27al,
Ccl27b, Ccnb3, Ccne2, Ccng2, Ccnjl, Ccno, Ccnt1, Ccs, Cct4, Cct8l1, Cd164, Cd247, Cd2bp2, Cd37, Cd38, Cd46, Cd68, Cd69, Cdc34, Cdc42bpa, Cdc42ep3, Cdc42ep4, Cdc45, Cdc5l, Cdc6,
Cdc73, Cdca4, Cdca7, Cdca7l, Cdh1, Cdh2, Cdh3, Cdh4, Cdh5, Cdhr4, Cdk14, Cdk19, Cdk2, Cdk5, Cdk5rap3, Cdk9, Cdkn2aip, Cdt1, Cdyl2, Cebpa, Cecr2, Cela1, Celf2, Celf4, Cenpl,
Cenpm, Cenpo, Cenpq, Cenps, Cenpt, Cep128, Cep162, Cep170, Cep250, Cers6, Cfap20dc, Cfap418, Cfap45, Cfap53, Cfap68, Cfap77, Cfap97d1, Cfl1, Cflar, Cgas, Cgn, Cgnl1, Chad, Chaf1b, Chchd7,
Chd6, Chd7, Chd9, Chek1, Chek2, Chkb, Chmp5, Chn1, Chordc1, Chrdl2, Chrna5, Chrna6, Chst1, Chst15, Chsy1, Ciao1, Cibar1, Cilk1, Cimap1a, Cimap1b, Cimip3, Cimip4, Cisd3, Cklf, Ckmt2,
Cks2, Clca2, Cldn10, Cldn14, Cldn2, Cldn34-ps, Cldn4, Clec10a, Clec4b2, Clec4f, Clic1, Clip1, Clip4, Cln3, Clns1a, Clpp, Clrn1, Clspn, Clstn2, Cmip, Cmtm2b, Cmtm6, Cnih3, Cnih4, Cnot3,
Cnot6, Cnot6l, Cnot8, Cnot9, Cnpy1, Cntln, Cntn1, Cntn4, Cntn5, Cog4, Col11a2, Col16a1, Col18a1, Col6a6, Commd9, Comtd1, Coq4, Coq6, Coq7, Coq9, Corin, Cox15, Cox17, Cox18, Cox6b2,
Cox7a2, Cox8a, Cpne3, Cpq, Crabp1, Cramp1, Creb1, Crebrf, Crem, Crisp4, Crk, Crlf3, Crtac1, Crtam, Crtc2, Cry2, Cryba2, Cse1l, Csf2ra, Csf3r, Csk, Csn3, Csrp1, Csta3, Cstdc1,
Ctag2l1, Ctag2l2, Ctbp1, Ctc1, Ctcfl, Ctdspl2, Ctnna2, Ctnna3, Ctnnb1, Ctnnbip1, Ctps2, Cts8, Ctsq, Ctu2, Cul9, Cutc, Cux1, Cx3cl1, Cxcl1, Cxcl12, Cxcl13, Cxcl2, Cxcr2, Cyb561, Cyb5r4,
Cyba, Cyfip1, Cyp26a1, Cyp2d12, Cyp2r1, Cyp39a1, Cyp3a13, Cyp3a16, Cyp4a12a, Cyp4v3, Cyria, Cyth2, Cyyr1, D3Ertd751e, D630039A03Rik, D930020B18Rik, Dars2, Daxx, Dazap2, Dbi, Dbndd1, Dbndd2, Dbx1, Dcaf17, Dcp1a,
Dcps, Ddb2, Ddc, Ddhd1, Ddost, Ddx1, Ddx17, Ddx23, Ddx25, Ddx39b, Ddx4, Ddx41, Ddx43, Ddx6, Ddx60, Defa23, Defa25, Defa27, Defa28, Defa30, Defb23, Defb38, Defb40, Dek, Dele1,
Depdc5, Depdc7, Deup1, Dgat1, Dgki, Dgkk, Dhfr, Dhx58, Diaph1, Dimt1, Dio3, Dip2b, Dis3l, Disp3, Dkk1, Dkk3, Dkk4, Dlg1, Dlgap3, Dlgap5, Dlx3, Crp, Dmc1, Dmrta2, Dmrtc2,
Dnaaf11, Dnaaf5, Dnaaf6, Dnaaf9, Dnai4, Dnaja3, Dnajb12, Dnajb13, Dnajb2, Dnajc11, Dnajc19, Dnajc2, Dnajc21, Dnajc9, Dnmt1, Dnmt3a, Dnmt3b, Dnttip1, Dnttip2, Dock1, Dock4, Dock8, Dock9, Dop1a, Dpcd,
Dpep1, Dph3, Dph5, Dpp7, Dpy19l4, Drp2, Dpysl3, Dpysl5, Dr1, Drap1, Drd1, Drd4, Drd5, Dscc1, Dsg1a, Dtd1, Dthd1, Dtnb, Dtx3, Dtymk, Dusp1, Dusp11, Dusp14, Dusp18, Dusp3,
Dusp7, Dusp8, Dxo, Dync2li1, Dynlrb1, Dynlrb2, Dynlt1a, Dynlt4, Dyrk1a, Dyrk2, Dzank1, E130308A19Rik, E2f1, E2f2, E2f3, E2f7, E2f8, Ebna1bp2, Ech1, Eci3, Ecsit, Edc3, Edem3, Eea1, Eef1a1,
Eef2kmt, Eeig1, Efcab11, Efhc1, Efhd1, Efna5, Egr1, Ehbp1, Ehbp1l1, Lbp, Eif3a, Eif4a3, Eif4ebp2, Eif4enif1, Eif4h, Elac2, Ell, Ell3, Elmod1, Elovl6, Elp2, Emc3, Emc8, Emd, Eme2,
Emilin2, Eml6, Emp2, Emp3, Emx2, Enc1, Eng, Enpp1, Enthd1, Entpd5, Eny2, Epas1, Epb41l2, Epb41l3, Epb41l5, Epc2, Epha10, Epha7, Ephx3, Epm2aip1, Epn1, Eps8, Erfe, Eri2, Erich1,
Erich3, Erich6, Erlec1, Ern2, Ero1a, Esco1, Esp23, Espl1, Esyt1, Etl4, Etnk1, Ets2, Etv1, Etv3, EU599041, Evl, Evx2, Ewsr1, Exoc4, Exoc8, Exosc1, Exosc6, Exosc8, Exosc9, Eya1,
F3, Faah, Fadd, Fads2, Faf2, Fam107b, Fam131b, Fam161b, Fam169b, Fam170a, Fam174c, Fam177a, Fam177a2, Fam178b, Fam181b, Fam187a, Fam20c, Fam220a, Fam229b, Fam234b, Fam240b, Fam3c, Fam3d, Fam47e, Fam53a,
Fam72a, Fam98a, Fam98b, Fanca, Fancb, Fancd2, Fancf, Fancg, Fancl, Fars2, Fasl, Fastkd2, Fastkd3, Fbll1, Fbln2, Fbp1, Fbxl14, Fbxl19, Fbxl6, Fbxo11, Fbxo45, Fbxo47, Fbxw13, Fbxw17, Fbxw7,
Fchsd1, Fdxacb1, Fech, Ferd3l, Fgd1, Fgd4, Fgf1, Fgf11, Fgf13, Fgf16, Fgf3, Fgf4, Fgf9, Fgfr1, Fibcd1, Fignl1, Fkbp2, Fkbp5, Fktn, Flcn, Fli1, Flnc, Flot2, Fmr1, Fmr1nb,
Fn3krp, Fnbp1l, Fndc3a, Fndc3c1, Fndc4, Folh1, Fosb, Foxa2, Foxb1, Foxc2, Foxd1, Foxe1, Foxe3, Foxf1, Foxi3, Foxk2, Foxn4, Foxo3, Foxp2, Foxp3, Foxred1, Fpr3, Frat1, Frem3, Frmpd1,
Frs3, Fscn2, Fsd1, Fshr, Fsip1, Ftl1, Fv1, Fxyd4, Fxyd6, G6pc1, Gaa, Gab2, Gabpa, Gabpb1, Gabpb2, Gabra5, Gabrb3, Gad2, Gal, Galnt1, Galnt13, Galnt6, Galr1, Ganab, Gask1b,
Gatad2a, Gatb, Gatm, Gbp11, Gbp8, Gbx1, Gchfr, Gcnt2, Gdpd3, Gdpd5, Gdpgp1, Gen1, Gfi1b, Gfra2, Gfus, Ggh, Gh, Ghsr, Gigyf1, Gimap6, Gins1, Gins2, Gins3, Git2, Gja10,
Gja6, Gjb2, Gjc2, Gjd3, Gk2, Gkap1, Glb1l3, Glg1, Gli3, Glis1, Glis3, Glra2, Glrx2, Glt1d1, Glt8d1, Gm10665, Gm10670, Gm12034, Gm136, Gm14461, Gm16430, Gm16451, Gm3336, Gm3696, Gm5111,
Gm5622, Gm6760, Gm7073, Gmeb2, Gmfb, Gmfg, Gml, Gml2, Gmnn, Gna13, Gnai1, Gnai3, Gnas, Gnb1l, Gnl1, Gnl3, Golga1, Golph3l, Golt1b, Gosr2, Gp1bb, Gp2, Gpank1, Gpd2, Gpi1,
Gpld1, Gpm6a, Gpm6b, Gpr108, Gpr137, Gpr137c, Gpr149, Gpr158, Gpr161, Gpr176, Gpr19, Gpr3, Gpr68, Gpr83, Gpr88, Gprasp2, Gprc5a, Gprc5b, Gprin1, Gpsm2, Gpx1, Gpx6, Gramd1a, Grb10, Grb7,
Gria4, Grik4, Grin1, Grin2d, Grin3a, Grk4, Grm4, Grm5, Grm6, Grm7, Grpel1, Grsf1, Grtp1, Grwd1, Gsdme, Gse1, Gsk3a, Gspt1, Gspt2, Gstcd, Gtf2f2, Gtf3c5, Gtpbp1, Gtpbp3, Gucy1a1,
Gucy1b1, Gucy2d, H1f0, H1f1, H1f5, H2-D1, H2-Q4, H2-Q8, H2ab1, H2ac10, H2ac11, H2ac12, H2ac13, H2ac15, H2ac20, H2ac21, H2ac22, H2ac23, H2ac4, H2ac6, H2ac7, H2ac8, H2aj, H2ax, H2az2,
H2bc1, H2bc11, H2bc12, H2bc13, H2bc14, H2bc15, H2bc21, H2bc22, H2bc23, H2bc24, H2bc26, H2bc7, H2bc8, H2bc9, H3c1, H3c10, H3c11, H3c2, H3c4, H3c8, H4c1, H4c11, H4c12, H4c17, H4c18,
H4c2, H4c4, H4c9, Habp4, Hacd4, Hagh, Hand2, Hapln1, Hapstr1, Hars2, Hcfc1, Hcfc1r1, Hcn1, Hcn2, Hcn3, Hcn4, Hcrtr2, Hdac10, Hdac3, Hdac5, Hdac7, Hdx, Hectd3, Helb, Hells,
Heph, Hes1, Hes5, Hexim2, Hey2, Hgs, Hhipl2, Hif3a, Hint3, Hira, HIST1H2AP, Hmg20b, Hmga1, Hmgxb4, Hmx3, Hnrnpa2b1, Hnrnph3, Hnrnpm, Homer2, Cpd, Homer3, Hook1, Hormad1, Hoxa10, Hoxa13, Hoxa6,
Hoxb2, Hoxb9, Hoxc10, Hoxc12, Hoxc6, Hoxc9, Hoxd1, Hras, Hs3st6, Hs6st2, Hscb, Hsd11b1, Hsd17b1, Hsd3b3, Hsf4, Hsp90aa1, Hsp90ab1, Hsp90b1, Hspa4, Hspb6, Hspb9, Htatsf1, Htr1a, Hus1, Hyal2,
Hydin, Hyls1, Ica1l, Icam4, Icam5, Idua, Ier5l, Ifi205, Ifi27l2b, Ifih1, Ifit1bl1, Ifit1bl2, Ifit2, Ifna12, Ifnl3, Ifnlr1, Ift122, Ift172, Ift74, Igf2bp1, Igfbp2, Igfbp6, Ighmbp2, Igsf5, Igsf8,
Ikbkg, Il25, Il4i1b, Immp2l, Imp4, Impa2, Ing5, Inha, Inhba, Inhbb, Inka1, Inpp4a, Inpp5a, Insm1, Insyn2a, Ip6k2, Ipo13, Ipo7, Ipp, Iqch, Iqck, Iqsec3, Irak1bp1, Irf2bp1, Irf2bp2,
Irf3, Irf9, Irgm2, Irx1, Irx4, Irx5, Itga3, Itgb5, Itih2, Itpa, Itpk1, Itpr1, Itprid1, Itsn1, Itsn2, Izumo1, Izumo1r, Izumo3, Jade2, Jag2, Jak3, Jazf1, Jmjd7, Josd2, Kansl1l,
Kars1, Kash5, Kat2a, Kat5, Katnip, Kcna3, Kcnd2, Kcnd3, Kcng2, Kcnj10, Kcnj11, Kcnj15, Kcnk2, Kcnk5, Kcnn2, Kcnq2, Kcnq3, Kcns2, Kcns3, Kcnt1, Kcnt2, Kctd1, Kctd15, Kctd20, Kctd21,
Kdelr2, Kdm2b, Kdm2a, Kdm3a, Kdm6a, Kif13a, Kif13b, Kif20b, Kif21a, Kif26a, Kif9, Kirrel2, Kiss1r, Sco1, Kitl, Klf13, Klf14, Klf4, Klhdc8a, Klhl14, Klhl15, Klhl20, Klhl21, Klhl26, Klhl28, Klhl40,
Klhl7, Klk11, Klra15, Klra23, Klra7, Klra8, Klrb1c, Kmt2c, Kmt5b, Kmt5c, Knop1, Kntc1, Kpna2, Krit1, Krt34, Krt73, Krt8, Krtap1-5, Krtap31-1, Krtcap3, Ksr2, L1td1, L3mbtl2, L3mbtl4, Lage3,
Lamp3, Lamtor2, Lancl1, Lap3, Large1, Large2, Lasp1, Lats2, Layn, Lca5l, Lcat, Lcmt2, Lcn2, Ldc1, Ldlrad3, Lemd1, Leng1, Leng9, Leprotl1, Letm1, Lfng, Lhfpl2, Lhx1, Lif, Lifr, Lig1,
Limd1, Limd2, Limk2, Lims1, Lin52, Lin7c, Lipe, Litaf, Lix1l, Lmbr1l, Lmna, Lmnb1, Lmo2, Lmo3, Lnpep, LOC100040223, LOC547349, Lpar3, Lpar5, Lpcat3, Lpl, Lpp, Lrfn1, Lrfn5, Lrguk,
Lrit2, Lrp1, Lrp12, Lrp2, Lrr1, Lrrc1, Lrrc26, Lrrc36, Lrrc3c, Lrrc40, Lrrc45, Lrrc4c, Lrrc51, Lrrc52, Lrrc73, Lrrfip1, Lrriq1, Lrrk1, Lrrn1, Lrwd1, Lsm10, Lsm14b, Lsm5, Ltap1, Ltbp4,
LTO1, Luc7l, Luc7l2, Luc7l3, Ly6a, Ly6c2, Lypd1, Lypd11, Lypd4, Lypd6b, Lyrm9, Lyset, Lyve1, Lyzl4, Lzic, Fez1, Lzts2, Macf1, Macrod1, Mad1l1, Mad2l2, Madd, Mael, Mafg, Mageb1,
Mageb2, Mageb3, Magee2, Magi1, Bap1, Magi2, Maip1, Majin, Mak16, Mal, Mall, Mamdc2, Maml1, Mamld1, Mamstr, Manea, Maneal, Map1a, Map1b, Map1lc3b, Map2, Map2k1, Map3k1, Map3k4, Map3k5, Map6,
Map6d1, Map7d1, Map7d3, Mapk11, Mapk13, Mapk14, Mapk3, Mapk8ip3, Mapre1, Mapre2, Ebf3, Mark3, Mast2, Matcap1, Matcap2, Matr3, Maz, Mbd6, Mblac2, Mboat7, Mc2r, Mcfd2, Mcm2, Mcm3, Mcm4,
Mcm5, Mcm6, Mcm7, Mcmbp, Mcmdc2, Mcph1, Mdc1, Mdga1, Mdga2, Mdh1, Mdh1b, Mdk, Mdm2, Me3, Mea1, Meak7, Mecom, Med14, Med16, Med18, Med19, Med22, Med29, Med31, Mef2c,
Megf11, Megf6, Meiob, Meis1, Meis2, Melk, Memo1, Mepce, Mesd, Mettl1, Mettl22, Mettl24, Mettl26, Mettl3, Mettl8, Mex3a, Mfge8, Mfsd12, Mfsd6, Mfsd8, Mgat4a, Mia2, Mical1, Mical2, Micall2,
Micos13, Mideas, Mier1, Mis18a, Mixl1, Mki67, Mkln1, Mkrn1, Mlh1, Mllt1, Mllt6, Mlph, Mmaa, Mmachc, Mmp12, Mmp17, Mmrn1, Mms22l, Mmut, Mnx1, Moap1, Mobp, Mgat2, Morc2a, Morc4,
Morf4l1, Mospd2, Mpc1, Mphosph6, Mpp2, Mprip, Mpzl1, Mpzl2, Mrap2, Mrgprd, Mrgprf, Mrgprx2, Mrm2, Mrpl1, Mrpl13, Mrpl21, Mrpl23, Mrpl24, Mrpl34, Mrpl40, Mrpl41, Mrpl45, Mrpl51, Mrpl53, Mrpl58,
Mrps12, Mrps17, Mrps2, Mrps34, Mrps6, Mms19, Ms4a15, Msh3, Msh5, Msh6, Msi1, Msl1, Msl3, Msmb, Msx3, Mt1, Mt2, Mt3, Mta1, Mtbp, Mterf4, Mtf2, Mtfr1l, Mtmr10, Mtmr11,
Mtrfr, Mtrr, Mtx2, Muc4, Muc5ac, Mucl1, Mup3, Mxd3, Mxi1, Mybl2, Mycbp, Mycn, Myct1, Myef2, Myh9, Mylk, Mylpf, Myo10, Myo1d, Myo6, Myocd, Mzb1, Mzt1, N28178, N4bp2,
Naa16, Naa20, Naa35, Naa40, Naa50, Naa60, Nacad, Nadk, Naf1, Nagpa, Naip2, Naip5, Naip6, Nanp, Nap1l5, Nat8f1, Nbas, Ncam2, Ncapg, Ncapg2, Ncaph, Ncbp3, Ncf2, Nckap1, Ncmap,
Ncoa2, Ncoa5, Ncor1, Ncs1, Ndc1, Ndst1, Ndufa10, Ndufa13, Ndufa2, Ndufaf3, Ndufaf4, Ndufb9, Ndufs7, Neb, Nectin3, Nedd9, Nek8, Nelfe, Nemf, Nemp2, Neurod1, Neurod2, Neurod6, Neurog2, Nf1,
Nfatc1, Nfatc2, Nfatc4, Nfe2, Nrf1, Nfia, Nfib, Nfil3, Nfix, Nfkbie, Nfkbil1, Nfx1, Nfya, Nfyc, Ngp, Nhlrc4, Nif3l1, Ninj2, Ninl, Nipal1, Nipsnap3b, Nkx1-2, Nkx6-1, Nlgn1, Nlrp9b,
Nme3, Nmnat3, Nmral1, Nms, Noa1, Nod2, Myc, Arc, Nol7, Nolc1, Nop10, Nop14, Nop56, Nop58, Notch2, Nova1, Nova2, Nox1, Npat, Npc1l1, Npepl1, Npffr1, Nphp1, Npm2, Nptn, Npy,
Nqo2, Nr1h4, Tec, Sf1, Nr6a1, Nrcam, Nrep, Nrgn, Nrp2, Nrxn1, Nsd1, Nsmce1, Nt5c3, Nt5m, Ntan1, Ntmt2, Ntng1, Nubpl, Nucb2, Nudt1, Nudt10, Nudt11, Nudt21, Numa1, Nup107,
Nup210, Nup62cl, Nup88, Nup93, Nwd2, Nxnl2, Nxt2, Obscn, Ocstamp, Oga, Ogfod1, Olig2, Oprd1, Or10g9, Or10k2, Or11q2, Or12d2, Or13ae2, Or13f5, Or13p10, Or14j6, Or1ad6, Or1e19, Or1f19, Or2a25,
Or2a52, Or2at1, Or2b4, Or2f1b, Or2h15, Or2j6, Or2o1, Or2y3, Or4b1, Or4b1d, Or4c101, Or4c15b, Or4c31, Or4d10b, Or4k52, Or51a8, Or51aa2, Or51ai2, Or51f23, Or51h5, Or51k1, Or51k2, Or51s1, Or56b1, Or5an1,
Or5an10, Or5an1c, Or5d16, Or5d36, Or5e1, Or5k8, Or6b13, Or6c207, Or6f2, Or6x1, Or7g25, Or7g34, Or8b44, Or8g33, Orc4, Orc6, Osbpl11, Osbpl2, Oser1, Osgep, Otop1, Otub2, Otud3, Otx2, Oxct2b,
Oxnad1, P2rx3, Pa2g4, Pabir2, Pabpc4l, Pacrg, Pacsin2, Paics, Pak1ip1, Pak6, Palm, Pam, Pamr1, Pan3, Pank2, Panx3, Papolb, Paqr4, Paqr6, Paqr7, Pard6a, Pard6b, Parp1, Pars2, Pate1,
Pate2, Pate5, Patj, Patl1, Patl2, Patz1, Pax1, Pax6, Paxip1, Pbld2, Pbx1, Pcbp1, Pcdh10, Pcdh8, Pcdhb11, Pced1b, Pcgf2, Pcif1, Pclaf, Pcna, Pcp4, Pcsk4, Pcx, Pde2a, Pde4a,
Pde4b, Pde7b, Pdgfra, Pdha2, Pdhx, Pdia3, Pds5a, Pds5b, Pdzd2, Pdzd8, Pdzk1ip1, Pebp4, Pecr, Peli1, Pelo, Per1, Pes1, Pex7, Pfdn5, Pfkfb2, Pfkfb3, Pfkm, Pfn1, Pfn4, Pgap2,
Pgap4, Pgm2l1, Pgp, Phactr1, Phc2, Pheta2, Phf11, Phf11d, Phf19, Phf2, Phf20, Phf20l1, Phf21b, Phf6, Phf7, Phf8, Phip, Phka1, Phkb, Phox2b, Phtf2, Phyhipl, Piezo2, Pigc, Pigh,
Pigz, Pik3r4, Pikfyve, Pim1, Pip4p1, Pithd1, Pitx1, Pja2, Pkd2l1, Pkdcc, Pkhd1, Pak1, Pknox1, Pla2g10, Pla2g12a, Pla2g2d, Plaat5, Plac1, Plagl1, Plcb3, Plec, Plekha2, Plekhb2, Plekhg3, Plekhh3,
Plg, Plk1, Plk2, Plppr4, Pls1, Pls3, Plscr1, Plscr3, Plxna2, Plxnb2, Plxnd1, Pmel, Pml, Pmm1, Pmpcb, Pmvk, Pnma8b, Pnn, Pnpla7, Pogk, Pola1, Pold1, Pold2, Pold3, Pole4,
Polh, Poli, Poll, Poln, Polr1a, Rpa2, Polr2b, Rbp7, Polr2k, Polr3d, Polr3f, Polr3g, Pom121l2, Pon3, Popdc1, Pou2f1, Pou4f2, Ppard, Ppat, Ppdpf, Ppfia3, Ppil1, Ppm1b, Ppm1d, Ppme1,
Ppp1r13l, Ppp1r14b, Ppp1r15b, Ppp1r17, Ppp1r18, Ppp1r35, Ppp1r9a, Ppp2r3d, Ppp4r3a, Ppp4r3b, Ppp4r4, Prame62, Pramel5, Prc1, Prdm14, Prdm4, Prepl, Mbp, Prg4, Prickle3, Prim1, Prima1, Prkacb, Prkce, Prkcg,
Prkcq, Prkd1, Prkd3, Prkdc, Prlhr, Prmt1, Prmt2, Prmt2ip, Prmt3, Prmt9, Prnp, Proc, Procr, Prok2, Prom1, Pros1, Proser2, Prpf38b, Prpf40a, Prpf40b, Prpf4b, Prpf6, Prps1l1, Prps2, Prr11,
Prr13, Prr15l, Prr3, Prr5l, Prrg1, Prss27, Prss45, Prune2, Psd, Psg26, Psg27, Psg28, Psma1, Psmb10, Psmb2, Psmc3ip, Psmd9, Psmf1, Psph, Ptcd3, Ptch2, Pten, Ptgdr2, Ptger1, Ptger4,
Ptgir, Ptk2, Ptn, Ptp4a2, Ptp4a3, Ptpdc1, Ptpn1, Ptprg, Ptprz1, Ptrhd1, Ptx4, Pum2, Pum3, Pura, Purg, Pus3, Pwwp2a, Pym1, Qki, Qpctl, Qser1, RAB1, Rab22a, Rab33b, Rab35,
Rab36, Rab3gap2, Rab42, Rab44, Rab5c, Rab6b, Rab8a, Rabac1, Rabgef1, Rac3, Rad17, Rad51c, Rad9b, Radx, Rai1, Ralbp1, Ran, Ranbp1, Ranbp9, Rap1a, Rap1gds1, Rap2c, Rars2, Rasal1, Rasd1,
Rasgrf2, Rasl11a, Rassf1, Rassf5, Raver1, Rb1, Rbck1, Rbl1, Rbm10, Rbm12b2, Rbm34, Rbm43, Rbm46, Rbm47, Rbms1, Rbmxl1, Rbp3, Rcc2, Rchy1, Rdh13, Pan2, Rdh19, Rdh5, Rdh9, Reg2,
Rela, Relch, Rell2, Repin1, Rev1, Rfc3, Rfx7, Rgp1, Rgs19, Rgs22, Rhbdd3, Rhox11, Rhox3a, Ribc1, Rims2, Rin3, Rint1, Ripk1, Ripor1, Ripor2, Rit1, Rlbp1, Rmi1, Rmi2, Rnaseh2b,
Rnaset2a, Rnaset2b, Rnd3, Rnf11, Rnf121, Rnf146, Rnf167, Rnf187, Rnf217, Rnf24, Rnf26, Snurf, Rnf41, Rnmt, Rnpc3, Rnpep, Robo4, Rpa1, Rpain, Rpf2, Rpl13, Rpl26, Rpl3, Rpl30, Rpl32,
Rpl35, Rpl36, Rpl36al, Rpl7l1, Rplp2, Rpp25, Rprml, Rps10, Rps19bp1, Rps20, Rps24, Rps27, Rps27rt, Rps28, Rps6, Rptn, Rragb, Rrm2, Rrp12, Rs1, Rsf1, Rsl24d1, Rspo3, Rspry1, Rsrc2,
Rsrp1, Rtkn, Rtl4, Rtl5, Rtl8a, Rtl8c, Rtn1, Rtn4r, Rtp1, Rufy4, Rusc1, Rwdd4a, Rybp, Ryr1, S100a1, S100a7l2, Cabp1, S100pbp, Sack1a, Sack1f, Sack1h, Sacm1l, Safb, Safb2, Sall3,
Sall4, Sap30l, Sar1a, Sars2, Satb1, Saxo6, Sbf2, Sbk2, Sbno1, Scarb1, Scarf1, Scarf2, Scg2, Scgb3a1, Sclt1, Scly, Scn1b, Scn8a, Scnn1g, Scoc, Scrn1, Scrt2, Scube2, Sdccag8, Sdf2,
Sdf4, Sec11c, Sec16a, Sec22a, Sec22c, Sectm1a, Sectm1b, Selenoh, Selplg, Sem1, Sema3b, Sema3c, Sema4a, Sema6b, Semp2l2b, Senp1, Senp3, Sla, Serbp1, Serpina1f, Serpina3b, Serpinb12, Serpinb3c, Sestd1, Set,
Setd2, Setdb1, Sf3b1, Sf3b3, Sfrp4, Sfrp5, Sp5, Sgce, Sgcz, Sgk3, Spp1, Sgsm1, Sh2d5, Sh3bp1, Sh3bp2, Sh3bp4, Sh3kbp1, Sh3tc2, Shank2, Shc2, Shcbp1l, Shd, Shfl, Shisa3, Shisa6,
Shisa7, Shmt2, Shprh, Shq1, Shroom2, Shroom3, Sigirr, Sipa1l3, Sirpa, Sirt1, Sirt4, Siva1, Six1, Skap2, Skic2, Skida1, Skint2, Skint3, Skint4, Skor2, Slbp, Slc10a7, Slc12a4, Slc16a3, Slc17a5,
Slc19a1, Slc1a2, Slc20a1, Slc22a21, Slc22a8, Slc25a18, Slc25a25, Slc25a31, Slc25a4, Slc25a42, Slc25a44, Slc25a5, Slc26a10, Slc26a4, Slc27a3, Slc29a2, Slc2a9, Slc30a3, Slc30a4, Slc31a1, Slc35b1, Slc35d2, Slc35f3, Slc35g1, Slc35h1,
Nat2, Slc38a1, Slc39a10, Slc39a13, Slc39a6, Slc39a7, Slc39a8, Slc40a1, Slc43a3, Slc44a5, Slc46a1, Slc4a11, Slc4a2, Rft1, Slc52a2, Slc5a1, Slc5a3, Slc5a4a, Slc5a6, Slc66a2, Slc66a3, Slc6a15, Slc6a20b, Slc72a1, Slc7a15, Slc7a8, Slc9a1,
Slco3a1, Slf1, Slf2, Slfn1, Slfn8, Slit2, Slitrk2, Slk, Slx4ip, Smad4, Smarca4, Smarcc2, Smarcd1, Smarcd2, Smarcd3, Smc1a, Smchd1, Smg5, Smim33, Smim5, Smok2b, Smpd4, Smurf2, Smyd1, Snapc5,
Snapin, Sncb, Snip1, Snrpb, Snrpd2, Snrpn, Snx14, Snx22, Snx33, Snx4, Snx7, Snx8, Soat1, Socs2, Sowahc, Sox1, Sox11, Sox14, Sox17, Sox18, Sox3, Sox4, Sp1, Sp3, Sp4,
Sp7, Spag11b, Spata22, Spata2l, Spcs3, Speer2, Speg, Sphk1, Spidr, Spin2c, Spint2, Spmip1, Spred1, Spred3, Sprr2a1, Sprr2a2, Spsb1, Spsb4, Sptb, Sptbn4, Sqstm1, Srbd1, Src, Srebf1, Srfbp1,
Srgap1, Srgap2, Srms, Srp68, Srrd, Srsf1, Srsf10, Ss18, Ssbp3, Ssh2, Ssh3, Ssna1, Ssr1, Ssr4, Ssrp1, Ssty1, St14, St7l, St8sia5, St8sia6, Stab2, Stag1, Star, Stard10, Stard3,
Stard3nl, Stard5, Stard7, Stard8, Stat5b, Stau2, Steap3, Stfa2l1, Sting1, Stk10, Stk26, Stoml1, STRA13, Strip2, Stt3a, Stx12, Stx1b, Stx3, Stx5a, Sucla2, Suclg1, Sufu, Sugp1, Supt16, Supt5,
Supt6, Supv3l1, Suz12, Sv2c, Sval1, Svep1, Svil, Sybu, Syce2, Syce3, Sycp3, Syde1, Syf2, Syndig1, Syngr2, Synj1, Synpo, Syp, Sypl2, Syt14, Syt2, Syt9, Taar7d, Taar8b, Taar9,
Tacc3, Tada2b, Taf1, Taf1c, Taf1d, Taf4b, Taf9, Tagln2, Tango6, Taok2, Tarbp1, Tas2r104, Tas2r105, Tas2r108, Tas2r110, Tas2r131, Tas2r134, TAZ, Tbata, Tbc1d14, Tbc1d7, Tbc1d8, Tbca, Tbcd, Tbck,
Tbkbp1, Tbl1x, Tbl1xr1, Tbx4, Tc2n, Tceal9, Tcerg1l, Tcf15, Tcf4, Tcf7l2, Tcfl5, Tcof1, Tcstv1a, Tdp1, Tdpoz7, Tdpoz9, Tdrd6, Tefm, Tekt2, Tekt4, Telo2, Tent2, Tent4a, Tent4b, Tent5a,
Tent5c, Terf2ip, Tesk2, Tet2, Tex101, Tex14, Tex264, Tex30, Tfap2c, Tfap4, Tfb1m, Tfeb, Tgfb1i1, Tgif1, Tgif2, Tgm1, Thada, Thoc6, Thoc7, Thpo, Timeless, Timp1, Tiparp, Tjp2, Tlcd1,
Tle1, Tle3, Tle4, Tlk1, Tll2, Tlr2, Tlx3, Tm4sf4, Tm9sf1, Tm9sf2, Tma7, Tmco1, Tmed8, Tmeff1, Tmem11, Tmem117, Tmem127, Tmem131l, Tmem132a, Tmem145, Tmem169, Tmem17, Tmem170b, Tmem175, Tmem176b,
Tmem178, Tmem181a, Tmem184a, Tmem200a, Tmem205, Tmem210, Tmem229b, Tmem234, Tmem237, TMEM28, Tmem38b, Tmem41b, Tmem45b, Tmem47, Tmem50b, Tmem59l, Tmem60, Tmem67, Tmem74, Tmem86a, Tmem87a, Tmem8b, Tmem92, Tmprss2, Tmsb10,
Tmsb15l, Tmtc2, Tmtc4, Tmub2, Tmx1, Tmx2, Tnfaip2, Tnfaip8l1, Tnfaip8l3, Tnik, Tnks, Tnmd, Tnni1, Tnni2, Tnpo2, Togaram1, Tomm40, Tonsl, Topbp1, Tor1aip2, Tor1b, Tor4a, Tpd52, Tpgs2, Tpra1,
Tprkb, Tpsab1, Tpt1, Tpx2, Tra2b, Trafd1, Tram2, Trap1, Trappc11, Trappc2, Trappc4, Trappc6a, Trappc6b, Trappc9, Treml4, Trerf1, Trhr2, Trib1, Trim11, Trim17, Trim21, Trim28, Trim35, Trim39, Trim40,
Trim44, Trim59, Trim61, Trim66, Trim67, Trim71, Triml1, Triobp, Trip13, Trmt13, Trmt2a, Trp53i13, Trp63, Trp73, Trpc2, Trpc5, Trpc6, Trub2, Tsc22d2, Tsen34, Tsga10, Tsks, Tsku, Tspan10, Tspan2,
Tspyl5, Ttc28, Ttc32, Ttc36, Ttc8, Ttl, Ttll3, Ttll4, Tuba1b, Tubgcp4, Tufm, Tuft1, Tulp4, Twist1, Twist2, Txndc16, Txndc5, Txnrd1, Tymp, Tyw3, U2af1, U2surp, Ubap2, Ubap2l, Ubash3b,
Ubc, Ube2e3, Ube2j2, Ube2l3, Ube2n, Ube2q1, Ubfd1, Ubqln4, Ubr7, Ubtf, Ubxn2b, Ubxn4, Ubxn7, Ubxn8, Uchl1, Uck1, Ucma, Uevld, Ufd1, Ugcg, Ugdh, Uhrf1, Ulk1, Ulk4, Umps,
Unc119, Unc13a, Unc45a, Unc5c, Unc93b1, Ung, Unk, Upk1a, Uqcc2, Urb2, Urod, Usp15, Usp17lc, Usp17ld, Usp21, Usp22, Usp28, Usp29, Usp38, Usp45, Usp53, Usp6nl, Usp7, Usp8, Uspl1,
Vamp5, Vangl1, Vars1, Vash1, Vasp, Vav3, Vbp1, Vdac1, Vegfa, Vgll2, Vipas39, Vipr1, Vldlr, Vma22, Vmn1r101, Vmn1r114, Vmn1r126, Vmn1r192, Vmn1r193, Vmn1r202, Vmn1r216, Vmn1r223, Vmn1r240, Vmn1r245, Vmn1r247,
Vmn1r248, Vmn1r250, Vmn1r255, Vmn1r258, Vmn1r259, Vmn1r26, Vmn1r35, Vmn1r50, Vmn1r77, Vmn1r80, Vmn1r93, Vmn2r107, Vmn2r108, Vmn2r30, Vmn2r58, Vmn2r59, Vmn2r96, Vmn2r97, Vmo1, Vps13a, Vps13b, Vps26a, Vps26c, Vps28, Vps29,
Vps35l, Vps52, Vrtn, Vti1a, Vwa7, Vwf, Wac, Wars1, Wasf2, Wbp2nl, Wdfy1, Wdpcp, Wdr1, Wdr17, Wdr18, Wdr27, Wdr37, Wdr41, Wdr44, Wdr5, Wdr53, Wdr6, Wdr89, Wfdc5, Whr1,
Wipf1, Wiz, Wnt3, Wnt5b, Wnt7a, Wnt7b, Wrn, Wsb2, Wscd1, Wt1, Wtap, Wwox, Wwp2, Xirp2, Xlr3a, Xlr5a, Xpo4, Xpo5, Xrcc6, Yars1, Yod1, Ypel3, Ythdf2, Ywhab, Ywhaq,
Yy1, Zar1, Zbtb1, Zbtb11, Zbtb14, Zbtb18, Zbtb25, Zbtb32, Zbtb35, Zbtb6, Zbtb7a, Zc2hc1a, Zc2hc1c, Zc3h10, Zc3h12c, Zc3h18, Zc3hav1, Zc4h2, Zcchc18, Zcchc24, Zcrb1, Zcwpw1, Zdhhc16, Zdhhc22, Zdhhc6,
Zfand3, Zfas1, Zfat, Zfp128, Zfp13, Zfp142, Zfp146, Zfp160, Zfp169, Zfp202, Zfp207, Zfp260, Zfp267, Zfp277, Zfp287, Zfp30, Zfp322a, Zfp326, Zfp329, Zfp362, Zfp367, Zfp36l2, Zfp386, Zfp395, Zfp41,
Zfp414, Zfp444, Zfp455, Zfp488, Zfp513, Zfp536, Zfp574, Zfp612, Zfp622, Zfp623, Zfp641, Zfp644, Zfp648, Zfp687, Zfp688, Zfp706, Zfp738, Zfp746, Zfp747, Zfp78, Zfp787, Zfp81, Zfp819, Zfp839, Zfp93,
Zfp936, Zfp943, Zfp957, Zfp960, Zfp975, Zfp976, Zfr2, Zfyve28, Zic3, Zic4, Zic5, Zmynd19, Znhit2, Znhit3, Znrf1, Znrf4, Zp3, Sp2, Zscan10, Zscan29, Zswim8, Zswim9, Zxdc
